Relations of Homo sapiens MIA in curated interaction databases, through Pathway Commons

MIA interacts with BAG3 (BioGRID) [PMID 23824909]; FASLG (IntAct/BioGRID) [PMID 19807924]; FN1 (BioGRID/HPRD) [PMID 11157741].